# Type III polyketide synthase complex

Organism: Homo sapiens
Source: Enrichr library Jensen COMPARTMENTS
Set type: proteins located in a subcellular compartment
Resource: http://compartments.jensenlab.org/

Genes (18):
AASDHPPT, ACSL5, ACSL6, ARAF, ARSD, COASY, DSG1, DSP, ERBB3, FDXR, IGFBP4, MED12, SLURP1, SMS, SPICE1, SRRT, STS, UPRT
